PPIC
Homo sapiens, miEAA, miRTarBase mature

microRNAs (95):
- hsa-miR-4662a-5p
- hsa-miR-939-3p
- hsa-miR-6887-3p
- hsa-miR-143-5p
- hsa-miR-29b-3p
- hsa-miR-323a-5p
- hsa-miR-26b-5p
- hsa-miR-3658
- hsa-miR-7114-3p
- hsa-miR-363-3p
- hsa-miR-1263
- hsa-miR-504-3p
- hsa-miR-6890-5p
- hsa-miR-27a-3p
- hsa-miR-6802-3p
- hsa-miR-876-3p
- hsa-miR-4701-5p
- hsa-miR-23b-3p
- hsa-miR-4463
- hsa-miR-4524a-3p
- hsa-miR-5003-5p
- hsa-miR-4781-3p
- hsa-miR-23a-3p
- hsa-miR-6131
- hsa-miR-4423-5p
- hsa-miR-367-3p
- hsa-miR-8485
- hsa-miR-23c
- hsa-miR-1279
- hsa-miR-544a
- hsa-miR-4778-5p
- hsa-miR-588
- hsa-miR-6810-3p
- hsa-miR-193a-5p
- hsa-miR-6801-3p
- hsa-miR-4423-3p
- hsa-miR-1304-3p
- hsa-miR-3688-5p
- hsa-miR-6508-3p
- hsa-miR-362-3p
- hsa-miR-33a-5p
- hsa-miR-490-3p
- hsa-miR-2276-3p
- hsa-miR-6848-3p
- hsa-miR-6727-3p
- hsa-miR-362-5p
- hsa-miR-4422
- hsa-miR-7856-5p
- hsa-miR-4772-3p
- hsa-miR-25-3p
- hsa-miR-4456
- hsa-miR-4494
- hsa-miR-4301
- hsa-miR-329-3p
- hsa-miR-4524b-3p
- hsa-miR-6777-3p
- hsa-miR-1180-5p
- hsa-miR-3156-3p
- hsa-miR-33b-5p
- hsa-miR-7704
- hsa-miR-144-3p
- hsa-miR-4722-3p
- hsa-miR-92a-3p
- hsa-miR-431-5p
- hsa-miR-4662b
- hsa-miR-4640-5p
- hsa-miR-6499-3p
- hsa-miR-7851-3p
- hsa-miR-615-5p
- hsa-miR-3677-5p
- hsa-miR-744-3p
- hsa-miR-4647
- hsa-miR-130a-5p
- hsa-miR-330-3p
- hsa-miR-5698
- hsa-miR-27b-3p
- hsa-miR-500b-5p
- hsa-miR-122-5p
- hsa-miR-6752-3p
- hsa-miR-4426
- hsa-miR-3664-5p
- hsa-miR-3663-5p
- hsa-miR-92b-3p
- hsa-miR-31-3p
- hsa-miR-1303
- hsa-miR-888-3p
- hsa-miR-513a-5p
- hsa-miR-6843-3p
- hsa-miR-5693
- hsa-miR-32-5p
- hsa-miR-501-5p
- hsa-miR-6501-5p
- hsa-miR-4726-5p
- hsa-miR-1182
- hsa-miR-4667-3p
